Organism: Gallus gallus
Source: Gene Ontology annotations
Aspect: biological process
Evidence codes: IBA biological aspect of ancestor; IEA electronic annotation; IMP mutant phenotype

Genes annotated directly (5):
- CARTPT (CART prepropeptide): involved in, IEA
- AGRP (agouti related neuropeptide): involved in, IBA
- GHSR (growth hormone secretagogue receptor): involved in, IEA
- LOC100859819 (cocaine- and amphetamine-regulated transcript protein-like): involved in, IEA
- PCK1 (phosphoenolpyruvate carboxykinase 1): involved in, IMP PMID:14653465

GO term: adult feeding behavior
Feeding behavior in a fully developed and mature organism.
Identifier: GO:0008343
Synonyms: adult feeding behaviour
Parent terms: is a feeding behavior; is a adult behavior
